Organism: Homo sapiens
Source: ChEA3 tissue library, other lower GI
Content: genes co-expressed with the factor in samples of this tissue

Co-expressed genes (300):
KRT19P2, HMGB3P27, OR7E163P, GAGE2E, MTND4P2, SPINK6, LARP1P1, TRAV22, RP5-854E16.2, RP11-95M15.2, RPS3AP33, VDAC1P3, AC008069.2, SETP2, RPL12P7, AC000095.9, AC138035.3, RPL23AP75, RP11-578F21.6, ASB9P1, RP11-57B24.1, SDR16C6P, CHRNB3, CTB-85P21.1, AP000350.10,
CDKL4, KRT8P8, RPL35AP19, SETP21, GLRX3P2, TLE1P1, CTF2P, CCDC60, RP11-79L9.2, PDILT, RP11-730A19.5, RP11-360O19.5, ZNF169, ARL4AP2, RP11-397G5.2, CRYBB2, HMGB1P26, P2RY4, TRIM50, RP11-1029M24.1, RPL23AP43, SP3P, MBL3P, RP11-558O12.1, RTN4RL1,
RP1-281H8.3, RPL7AP4, XXBAC-BCX105G6.12, RP11-6K23.1, C11orf97, RP11-794P6.2, STK10, RP11-681L4.2, PRR13P5, RP11-445N18.3, UBE2HP1, IGHVII-30-43, MYO3B, RP11-157G21.2, RP11-460N20.7, RP11-709P2.1, IGLV7-46, GOLGA8Q, AMY2A, FDPSP2, BLACE, CATSPERD, AC139143.2, RPL35AP32, IL10,
KRT18P12, RPL17P3, SCN3B, CBY2, POLK, KRT8P1, CDC42P5, P2RX6, UTP4, KLHL30, RP11-235E17.2, GAPDHP70, RPS2P52, MOCS3, TP53AIP1, AC091633.2, RP11-727F15.14, GAPDHP1, PAXX, PCDHA11, FLACC1, CTD-2349P21.1, IGKV2D-30, RP11-104G3.7, EIF3EP2,
TAS1R3, WBP11P1, PLA2G10, KRT8P39, KCNJ5-AS1, CCDC187, SPACA6, ABC7-42404400C24.1, MT1B, TMEM145, CTB-102L5.4, RPL34P1, AL353662.1, GOLGA8K, STOX1, IGHV1-24, LARP4P, ACTBP2, TTC23L, CLN3, RP11-710M11.1, LRRC23, CABP7, RPL12P4, CFAP95,
FAM90A1, ZNF726, TMEM41A, ELOCP33, TTLL6, MAP3K15, AC254788.1, MTND5P12, KLF17, TDRD12, DYDC1, RP11-90O23.1, ELAVL1, RPS6P20, MINAR2, RP11-383G6.4, ARL11, TCEA1P4, CFAP96, SPMIP6, AC016712.1, LIPC, KIF19, RWDD2B, IL17B,
GSTA3, CTD-2349B8.1, DNAAF10, UTP11, LEPROTL1, HES2, AC018638.1, ZNF208, CFAP161, HEY1, CFAP206, TCEA1P2, HNRNPUP1, ASLP1, DNAH2, ZNF837, EEF1A1P30, PTGES3L-AARSD1, RP11-570G20.1, LGSN, HUS1, CFAP53, STAG3L3, DYNLT4, ZNG1F,
ZNF556, PCLAF, PRSS50, ANKRD66, ULK4P3, UBBP2, AC104532.2, SLC9B1, SLC47A2, YPEL1, IRF3, AC073551.1, AF186192.5, PCDH11X, KRT8P28, CACNA1F, TMEM105, PRR27, PNMT, CEBPZOS, ZNF500, RNF8, LPAR3, WFDC8, CLEC3A,
RGS12, SYTL1, RP11-56B16.2, CYP51A1P2, METTL2B, HYAL4, SV2B, DNAAF3, ANKRD16, BCAS2P2, LRTOMT, SCLY, CFAP68, PFN4, FCRL2, RP11-209M4.1, CCDC33, BBOX1, KLHDC4, C9orf50, AKAP14, ANAPC16, LRRC43, ZNF554, RPL23AP52,
DNAJC5B, FRMD1, INPP5B, FRG1EP, CERS5, APBB3, LRRC71, DHRS4L1, RP11-290L7.5, ARGFXP1, TRAPPC2, RAD51, GRAP, SHISA8, MNS1, CD164L2, CCDC62, DYNLT2B, CIMIP1, OTUD6A, CLEC18C, TP73, DYNLRB2, CFAP126, RP11-30B1.1,
CYP3A43, NARF, BPNT1, ZC3H12D, ZNF665, NUCLEOLINP1, C12orf43, PHACTR4, GKAP1, PLEKHD1, LRTM1, CH17-124M20.1, RNASEK-C17orf49, RD3, CIMAP1B, RPL32P34, CDHR4, SDCCAG8, MAST1, CFAP45, DHRSX, CEP104, ZNF474, GAGE1, HOATZ,
RP11-134E15.2, MORN3, CFAP107, PRAME, ZNF79, SEC14L6, CFAP144, CCNO, FITM1, DZANK1, TUBA4B, NWD1, MYT1L, XPNPEP3, PLEKHB1, IFT20, ANKRD20A9P, PPP5D1P, MED17, VENTXP4, MROH7-TTC4, RP11-570L14.1, P2RX5-TAX1BP3, TTC16, RP11-722G7.1

Transcription factor: LMX1B (LIM homeobox transcription factor 1 beta)
